Hmga2
Mus musculus, miEAA, NPInter mature

microRNAs (20):
mmu-miR-105, mmu-miR-15a-3p, mmu-miR-15b-3p, mmu-miR-16-1-3p, mmu-miR-1907, mmu-miR-1958, mmu-miR-195a-5p, mmu-miR-195b, mmu-miR-1968-5p, mmu-miR-32-5p, mmu-miR-322-3p, mmu-miR-497a-5p, mmu-miR-503-3p, mmu-miR-592-5p, mmu-miR-6342, mmu-miR-6353, mmu-miR-6419, mmu-miR-674-3p, mmu-miR-676-3p, mmu-miR-883b-3p
